Organism: Homo sapiens
Source: Harmonizome dataset Sanger Dependency Map Cancer Cell Line Proteomics
Set type: cell line
Association: gene-cell line associations by differential expression of genes across cell lines
Measurement: protein expression by mass spectrometry

Higher abundance (97):
- COL1A2 (collagen type I alpha 2 chain)
- PDXP (pyridoxal phosphatase)
- BCAT1 (branched chain amino acid transaminase 1)
- EXOSC8 (exosome component 8)
- YTHDF2 (YTH N6-methyladenosine RNA binding protein F2)
- HRAS (HRas proto-oncogene, GTPase)
- ABCC6 (ATP binding cassette subfamily C member 6)
- FCF1 (FCF1 rRNA-processing protein)
- PALS2 (protein associated with LIN7 2, MAGUK p55 family member)
- FAM162A (family with sequence similarity 162 member A)
- TMEM126A (transmembrane protein 126A)
- SUN5 (Sad1 and UNC84 domain containing 5)
- PODXL (podocalyxin like)
- CCDC134 (coiled-coil domain containing 134)
- TEX10 (testis expressed 10)
- PIR (pirin)
- PTPRF (protein tyrosine phosphatase receptor type F)
- UACA (uveal autoantigen with coiled-coil domains and ankyrin repeats)
- RAB25 (RAB25, member RAS oncogene family)
- TBC1D20 (TBC1 domain family member 20)
- TMEM245 (transmembrane protein 245)
- SLC7A5 (solute carrier family 7 member 5)
- RANBP9 (RAN binding protein 9)
- NEFH (neurofilament heavy chain)
- SIPA1 (signal-induced proliferation-associated 1)
- CLPB (ClpB family mitochondrial disaggregase)
- PCDH1 (protocadherin 1)
- HS1BP3 (HCLS1 binding protein 3)
- DNAJC17 (DnaJ heat shock protein family (Hsp40) member C17)
- ALG11 (ALG11 alpha-1,2-mannosyltransferase)
- QRSL1 (glutaminyl-tRNA amidotransferase subunit QRSL1)
- SLC3A2 (solute carrier family 3 member 2)
- NDUFAF1 (NADH:ubiquinone oxidoreductase complex assembly factor 1)
- CD81 (CD81 molecule)
- GEMIN5 (gem nuclear organelle associated protein 5)
- ARVCF (ARVCF delta catenin family member)
- PDE3A (phosphodiesterase 3A)
- DHODH (dihydroorotate dehydrogenase (quinone))
- GOLPH3L (golgi phosphoprotein 3 like)
- ARID2 (AT-rich interaction domain 2)
- KRT1 (keratin 1)
- WDR75 (WD repeat domain 75)
- TSR1 (TSR1 ribosome maturation factor)
- RAB5C (RAB5C, member RAS oncogene family)
- PTDSS2 (phosphatidylserine synthase 2)
- RALYL (RALY RNA binding protein like)
- NOA1 (nitric oxide associated 1)
- CD70 (CD70 molecule)
- TAF4 (TATA-box binding protein associated factor 4)
- TOR2A (torsin family 2 member A)
- RAB14 (RAB14, member RAS oncogene family)
- CNN1 (calponin 1)
- UMPS (uridine monophosphate synthetase)
- ACSL3 (acyl-CoA synthetase long chain family member 3)
- PLA2G15 (phospholipase A2 group XV)
- PTGIS (prostaglandin I2 synthase)
- CSRP1 (cysteine and glycine rich protein 1)
- AGPAT2 (1-acylglycerol-3-phosphate O-acyltransferase 2)
- LOC105373349 (uncharacterized LOC105373349)
- DPM3 (dolichyl-phosphate mannosyltransferase subunit 3, regulatory)
- POLR3A (RNA polymerase III subunit A)
- SKIC3 (SKI3 subunit of superkiller complex)
- ENDOG (endonuclease G)
- RTTN (rotatin)
- VDAC3 (voltage dependent anion channel 3)
- MICAL1 (microtubule associated monooxygenase, calponin and LIM domain containing 1)
- EPHA2 (EPH receptor A2)
- HACD3 (3-hydroxyacyl-CoA dehydratase 3)
- ANKHD1 (ankyrin repeat and KH domain containing 1)
- SPECC1L (sperm antigen with calponin homology and coiled-coil domains 1 like)
- CD276 (CD276 molecule)
- EARS2 (glutamyl-tRNA synthetase 2, mitochondrial)
- SPEN (spen family transcriptional repressor)
- OSBPL3 (oxysterol binding protein like 3)
- NOVA2 (NOVA alternative splicing regulator 2)
- PTPN1 (protein tyrosine phosphatase non-receptor type 1)
- BLMH (bleomycin hydrolase)
- HSDL2 (hydroxysteroid dehydrogenase like 2)
- DPM1 (dolichyl-phosphate mannosyltransferase subunit 1, catalytic)
- RETSAT (retinol saturase)
- GNAS (GNAS complex locus)
- BRK1 (BRICK1 subunit of SCAR/WAVE actin nucleating complex)
- DNASE1L1 (deoxyribonuclease 1 like 1)
- ADAM10 (ADAM metallopeptidase domain 10)
- GPRC5A (G protein-coupled receptor class C group 5 member A)
- PARVB (parvin beta)
- MYBBP1A (MYB binding protein 1a)
- RAB35 (RAB35, member RAS oncogene family)
- DISP2 (dispatched RND transporter family member 2)
- ACADVL (acyl-CoA dehydrogenase very long chain)
- MRPL16 (mitochondrial ribosomal protein L16)
- RER1 (retention in endoplasmic reticulum sorting receptor 1)
- EXOSC3 (exosome component 3)
- MTFMT (mitochondrial methionyl-tRNA formyltransferase)
- ALAS1 (5'-aminolevulinate synthase 1)
- SFT2D2 (SFT2 domain containing 2)
- MTR (5-methyltetrahydrofolate-homocysteine methyltransferase)

Lower abundance (98):
- DR1 (down-regulator of transcription 1)
- PRPF38B (pre-mRNA processing factor 38B)
- CPNE3 (copine 3)
- C9orf40 (chromosome 9 open reading frame 40)
- USO1 (USO1 vesicle transport factor)
- CLUH (CLUH binding protein of NUMT mRNA)
- PSMD6 (proteasome 26S subunit, non-ATPase 6)
- DUSP3 (dual specificity phosphatase 3)
- PHLDA2 (pleckstrin homology like domain family A member 2)
- PFDN6 (prefoldin subunit 6)
- EIF3J (eukaryotic translation initiation factor 3 subunit J)
- NAPG (NSF attachment protein gamma)
- CGGBP1 (CGG triplet repeat binding protein 1)
- NACA2 (nascent polypeptide associated complex subunit alpha 2)
- ZPR1 (ZPR1 zinc finger)
- ZNF229 (zinc finger protein 229)
- CD2BP2 (CD2 cytoplasmic tail binding protein 2)
- AASDHPPT (aminoadipate-semialdehyde dehydrogenase-phosphopantetheinyl transferase)
- HMGN3-AS1 (HMGN3 antisense RNA 1)
- ABCE1 (ATP binding cassette subfamily E member 1)
- COMMD4 (COMM domain containing 4)
- PLIN2 (perilipin 2)
- SKIC8 (SKI8 subunit of superkiller complex)
- ABCF1 (ATP binding cassette subfamily F member 1)
- MRPS14 (mitochondrial ribosomal protein S14)
- CBL (Cbl proto-oncogene)
- BSDC1 (BSD domain containing 1)
- LOC105371474
- RPL38 (ribosomal protein L38)
- NFYC (nuclear transcription factor Y subunit gamma)
- EIF5B (eukaryotic translation initiation factor 5B)
- BCCIP (BRCA2 and CDKN1A interacting protein)
- GMPS (guanosine monophosphate synthase)
- FARSB (phenylalanyl-tRNA synthetase subunit beta)
- SRP68 (signal recognition particle 68)
- COPE (coat protein complex I subunit epsilon)
- VIL1 (villin 1)
- WBP11 (WW domain binding protein 11)
- RELL1 (RELT like 1)
- SUPT4H1 (SPT4 homolog, DSIF elongation factor subunit)
- RANBP3 (RAN binding protein 3)
- NRP2 (neuropilin 2)
- NUCKS1 (nuclear casein kinase and cyclin dependent kinase substrate 1)
- PBDC1 (polysaccharide biosynthesis domain containing 1)
- SAE1 (SUMO1 activating enzyme subunit 1)
- EIF3M (eukaryotic translation initiation factor 3 subunit M)
- UTP20 (UTP20 small subunit processome component)
- DPY30 (dpy-30 histone methyltransferase complex regulatory subunit)
- ITPA (inosine triphosphatase)
- SMARCE1 (SWI/SNF related BAF chromatin remodeling complex subunit E1)
- SBDS (SBDS ribosome maturation factor)
- SMC1B (structural maintenance of chromosomes 1B)
- SRP19 (signal recognition particle 19)
- EMID1 (EMI domain containing 1)
- LRRC47 (leucine rich repeat containing 47)
- SPAG9 (sperm associated antigen 9)
- PKN2 (protein kinase N2)
- SNX5 (sorting nexin 5)
- UBQLN4 (ubiquilin 4)
- FRG1 (FSHD region gene 1)
- GTF3C4 (general transcription factor IIIC subunit 4)
- EIF3L (eukaryotic translation initiation factor 3 subunit L)
- FKBP3 (FKBP prolyl isomerase 3)
- TRIM4 (tripartite motif containing 4)
- GORASP2 (golgi reassembly stacking protein 2)
- CPSF4 (cleavage and polyadenylation specific factor 4)
- TFG (trafficking from ER to golgi regulator)
- TRBV7-1 (T cell receptor beta variable 7-1 (non-functional))
- EIF3C (eukaryotic translation initiation factor 3 subunit C)
- EIF5 (eukaryotic translation initiation factor 5)
- MED17 (mediator complex subunit 17)
- HERC1 (HECT and RLD domain containing E3 ubiquitin protein ligase family member 1)
- EIF2A (eukaryotic translation initiation factor 2A)
- RPRD1B (regulation of nuclear pre-mRNA domain containing 1B)
- HERC2 (HECT and RLD domain containing E3 ubiquitin protein ligase 2)
- TRC-GCA13-1 (tRNA-Cys (anticodon GCA) 13-1)
- MAPK3 (mitogen-activated protein kinase 3)
- PPP1R10 (protein phosphatase 1 regulatory subunit 10)
- LACTB2 (lactamase beta 2)
- UBA2 (ubiquitin like modifier activating enzyme 2)
- BAG6 (BAG cochaperone 6)
- MAT2A (methionine adenosyltransferase 2A)
- C1orf35 (chromosome 1 open reading frame 35)
- FUBP1 (far upstream element binding protein 1)
- DNAJA1 (DnaJ heat shock protein family (Hsp40) member A1)
- PSMD7 (proteasome 26S subunit, non-ATPase 7)
- SNX2 (sorting nexin 2)
- AIMP1 (aminoacyl tRNA synthetase complex interacting multifunctional protein 1)
- CTCF (CCCTC-binding factor)
- HGS (hepatocyte growth factor-regulated tyrosine kinase substrate)
- ARFGAP1 (ARF GTPase activating protein 1)
- TRIM27 (tripartite motif containing 27)
- CWC15 (CWC15 spliceosome associated protein)
- LOC105371242
- GART (phosphoribosylglycinamide formyltransferase, phosphoribosylglycinamide synthetase, phosphoribosylaminoimidazole synthetase)
- TXNRD1 (thioredoxin reductase 1)
- GFPT1 (glutamine--fructose-6-phosphate transaminase 1)
- HIP1R (huntingtin interacting protein 1 related)

Gene list: EFO-27
cell line derived from Ovarian Carcinoma Metastasis (Cell Model Passports, SIDM01051)
Link: https://cellmodelpassports.sanger.ac.uk/passports/SIDM01051
